microRNA set: regulation of hepatocyte proliferation
Species: Mus musculus
Database: miEAA, miRPathDB GO Biological process mature

microRNAs (12):
- mmu-miR-511-5p
- mmu-miR-34a-5p
- mmu-miR-449b
- mmu-miR-532-5p
- mmu-miR-23a-3p
- mmu-miR-23b-3p
- mmu-miR-449c-5p
- mmu-miR-582-5p
- mmu-miR-449a-5p
- mmu-miR-135a-5p
- mmu-miR-135b-5p
- mmu-miR-34c-5p
